response to nitrogen compound
Arabidopsis thaliana, Gene Ontology annotations

Any process that results in a change in state or activity of a cell or an organism (in terms of movement, secretion, enzyme production, gene expression, etc.) as a result of a nitrogen compound stimulus.

Identifier: GO:1901698
Synonyms: response to nitrogen molecular entity
Parent terms: is a response to chemical
Child terms with annotated genes: response to 1-aminocyclopropane-1-carboxylic acid (3); response to nitrate (33); response to chitin (23); response to vitamin B1 (2); response to purine-containing compound (16); mRNA export from nucleus in response to heat stress (1); response to peptidoglycan (1); response to nitrogen dioxide (2); response to L-leucine (1); response to alkaloid (1); response to dsRNA (1); response to peptide hormone (5); response to cycloheximide (5); detoxification of nitrogen compound (5); response to ammonium ion (10); response to nitric oxide (8); response to hydroxyurea (1); response to amitrole (1); response to indolebutyric acid (5); response to nitrite (2); response to histidine (1); response to phenylalanine (1); response to rapamycin (1); cellular response to nitrogen compound (32); response to L-glutamate (7); response to putrescine (6); response to bleomycin (1)
Aspect: biological process
Evidence codes: IEP expression pattern

Genes annotated directly (4):
- AT1G16950 (uncharacterized protein): involved in, IEP PMID:24179095
- AT3G50610 (DNA-directed RNA polymerase II subunit RPB1-like protein): involved in, IEP PMID:24179095
- AT2G23440 (uncharacterized protein): involved in, IEP PMID:24179095
- AT5G66815 (uncharacterized protein): involved in, IEP PMID:24179095

Further genes annotated to more specific terms (132):
- PR1 (pathogenesis-related protein 1)
- AT2G35612 (copper amine oxidase family protein)
- AT5G18610 (Protein kinase superfamily protein)
- AT4G12290 (Copper amine oxidase family protein)
- FBS1 (F-box family protein)
- NIT1 (nitrilase 1)
- AT1G31690 (Copper amine oxidase family protein)
- STZ (salt tolerance zinc finger)
- AT3G46070 (C2H2-type zinc finger family protein)
- AT3G21670 (Major facilitator superfamily protein)
- MPK12 (mitogen-activated protein kinase 12)
- WRKY19 (protein kinase family protein)
- AT3G16530 (Legume lectin family protein)
- NPR1 (regulatory protein (NPR1))
- AT4G15700 (Thioredoxin superfamily protein)
- THIC (thiaminC)
- AT1G47485 (carboxy-terminally encoded peptide protein)
- CGA1 (cytokinin-responsive gata factor 1)
- PEN3
- NRT1.5 (nitrate transporter 1.5)
- LYK5 (Protein kinase superfamily protein)
- BT2 (BTB and TAZ domain protein 2)
- TOR (target of rapamycin)
- MEKK3 (MAPK/ERK kinase kinase 3)
- AT5G08660 (D-lactate dehydrogenase (DUF668))
- CML23 (calmodulin like 23)
- LUG (transcriptional corepressor LEUNIG)
- AT4G15690 (Thioredoxin superfamily protein)
- LYK4 (protein kinase family protein / peptidoglycan-binding LysM domain-containing protein)
- ABCG37 (pleiotropic drug resistance 9)
- AT2G28710 (C2H2-type zinc finger family protein)
- AT3G43670 (Copper amine oxidase family protein)
- EGY1 (Peptidase M50 family protein)
- MEKK1 (MAPK/ERK kinase kinase 1)
- RHL41 (C2H2-type zinc finger family protein)
- AT5G43068 (uncharacterized protein)
- WRKY46 (WRKY DNA-binding protein 46)
- POM1 (Chitinase family protein)
- MPK6 (MAP kinase 6)
- NIR1 (nitrite reductase 1)
- SUV2 (protein dimerization)
- PTR3 (peptide transporter 3)
- AT3G62930 (Thioredoxin superfamily protein)
- ZAT7 (C2H2 and C2HC zinc fingers superfamily protein)
- SR1
- NUDT9 (nudix hydrolase homolog 9)
- AT1G76640 (Calcium-binding EF-hand family protein)
- PGM
- NRT1.8 (NITRATE TRANSPORTER 1.8)
- MAPKKK9 (mitogen-activated protein kinase kinase kinase 9)
- AT2G12646 (PLATZ transcription factor family protein)
- NLP7 (NIN like protein 7)
- AT3G15356 (Legume lectin family protein)
- AT4G15660 (Thioredoxin superfamily protein)
- ADH1 (alcohol dehydrogenase 1)
- BRH1 (brassinosteroid-responsive RING-H2)
- NRT2.2 (nitrate transporter 2.2)
- RAB18
- NRT2.6 (high affinity nitrate transporter 2.6)
- WR3 (nitrate transmembrane transporter)
- AT2G21210 (SAUR-like auxin-responsive protein family)
- SEU (SEUSS transcriptional co-regulator)
- NRT2.3 (nitrate transporter 2.3)
- At1g31672
- AT3G62950 (Thioredoxin superfamily protein)
- AT3G53600 (C2H2-type zinc finger family protein)
- COI1 (RNI-like superfamily protein)
- AT3G44870 (S-adenosyl-L-methionine-dependent methyltransferases superfamily protein)
- AT1G76350 (Plant regulator RWP-RK family protein)
- IBR10 (indole-3-butyric acid response 10)
- RLP52 (receptor like protein 52)
- IOS1 (Leucine-rich repeat protein kinase family protein)
- DPMS1 (Nucleotide-diphospho-sugar transferases superfamily protein)
- MYC4 (Basic helix-loop-helix (bHLH) DNA-binding family protein)
- ERD9 (Glutathione S-transferase family protein)
- MKP1 (mitogen-activated protein kinase phosphatase 1)
- AT1G03020 (Thioredoxin superfamily protein)
- MYC2 (Basic helix-loop-helix (bHLH) DNA-binding family protein)
- NLA (SPX (SYG1/Pho81/XPR1) domain-containing protein)
- LecRK-I.9 (Concanavalin A-like lectin protein kinase family protein)
- EIN2 (NRAMP metal ion transporter family protein)
- DOX1 (Peroxidase superfamily protein)
- CYSC1 (cysteine synthase C1)
- ACO1
- AT1G69890 (actin cross-linking protein (DUF569))
- AT3G16350 (Homeodomain-like superfamily protein)
- AT3G60320 (bZIP domain class transcription factor (DUF630 and DUF632))
- AT4G15680 (Thioredoxin superfamily protein)
- CuAO1 (Copper amine oxidase family protein)
- SAUR68 (SAUR-like auxin-responsive protein family)
- CNGC19 (cyclic nucleotide gated channel 19)
- NIT4 (nitrilase 4)
- CYT1 (Glucose-1-phosphate adenylyltransferase family protein)
- PPCK2 (phosphoenolpyruvate carboxylase kinase 2)
- NRT2.4 (nitrate transporter 2.4)
- ACO2
- AGB1 (GTP binding protein beta 1)
- AT1G31710 (Copper amine oxidase family protein)
- AT1G20640 (Plant regulator RWP-RK family protein)
- CNGC15 (cyclic nucleotide-gated channel 15)
- AFB3 (auxin signaling F-box 3)
- CERK1 (chitin elicitor receptor kinase 1)
- AT1G59835 (DNA-directed RNA polymerase II subunit RPB1-like protein)
- CLC-A (chloride channel A)
- PPCK1 (phosphoenolpyruvate carboxylase kinase 1)
- LIG6 (DNA LIGASE 6)
- AT1G34320 (Ikzf5 (DUF668))
- WRKY20 (WRKY family transcription factor family protein)
- AT3G46080 (C2H2-type zinc finger family protein)
- NRT2:1 (nitrate transporter 2:1)
- AT5G17960 (Cysteine/Histidine-rich C1 domain family protein)
- CIPK8 (CBL-interacting protein kinase 8)
- HK5 (histidine kinase 5)
- TAT3 (tyrosine aminotransferase 3)
- DRD1 (SNF2 domain-containing protein / helicase domain-containing protein)
- AT1G30755 (elongation factor G, putative (DUF668))
- ATL9 (RING/U-box superfamily protein)
- ZAT11 (C2H2 and C2HC zinc fingers superfamily protein)
- MPK3 (mitogen-activated protein kinase 3)
- SAR1
- AT2G37030 (SAUR-like auxin-responsive protein family)
- MYC3 (Basic helix-loop-helix (bHLH) DNA-binding family protein)
- IBR1 (indole-3-butyric acid response 1)
- NIT2 (nitrilase 2)
- AGL44 (AGAMOUS-like 44)
- NIT3 (nitrilase 3)
- CHI (chitinase)
- LUH (LEUNIG-like protein)
- AT4G24715 (high-affinity nitrate transporter-like protein)
- NRT1.1 (nitrate transporter 1.1)
- RHD2 (NADPH/respiratory burst oxidase protein D)
- PHB3 (prohibitin 3)
